# listeriosis

Organism: Rattus norvegicus
Source: Alliance of Genome Resources disease annotations
Evidence codes: IEA electronic annotation; IEP expression pattern

A primary bacterial infectious disease that results in infection, has material basis in Listeria monocytogenes, which is transmitted by ingestion of contaminated food or raw milk or transmitted by congenital method. Ingestion of Listeria by pregnant women has symptom nausea, has symptom vomiting, has symptom diarrhea, has symptom fever, has symptom malaise, has symptom back pain, and has symptom headache. Maternal infection with Listeria can result in chorioamnionitis, premature labor, spontaneous abortion, or stillbirth.

Associated genes (2):
- Il15 (interleukin 15): marker, IEP PMID:9826341
- Il1rn (interleukin 1 receptor antagonist): implicated via orthology, IEA based on IL1RN (Hsa)

Identifier: DOID:11573
Synonyms: infection by listeria monocytogenes; Listeria Infection; Listeria Infections; Listerioses
Parent terms: is a primary bacterial infectious disease; is a Gram-Positive Bacterial Infections
